GO term: fructose 6-phosphate metabolic process
Species: Macaca mulatta
Database: Gene Ontology annotations
Description: The chemical reactions and pathways involving fructose 6-phosphate, also known as F6P. The D-enantiomer is an important intermediate in glycolysis, gluconeogenesis, and fructose metabolism.
Identifier: GO:0006002
Synonyms: fructose 6-phosphate metabolism
Parent terms: is a organophosphate metabolic process; is a carbohydrate derivative metabolic process
Child terms with annotated genes: mannose to fructose-6-phosphate catabolic process (1)
Aspect: biological process
Evidence codes: IBA biological aspect of ancestor; IEA electronic annotation; ISS sequence or structural similarity

Genes annotated directly (6):
- FBP1 (fructose-bisphosphatase 1): involved in, IEA; ISS
- GFPT1 (glutamine--fructose-6-phosphate transaminase 1): involved in, IEA; IBA
- GFPT2 (glutamine-fructose-6-phosphate transaminase 2): involved in, IBA; IEA
- PFKL (phosphofructokinase, liver type): involved in, IEA; IBA
- PFKM (phosphofructokinase, muscle): involved in, IEA; IBA
- PFKP (phosphofructokinase, platelet): involved in, IBA; IEA

Further genes annotated to more specific terms (1):
MPI
